Organism: Homo sapiens
Source: DISEASES (Jensen lab), knowledge channel; confidence from 1 to 5

Genes annotated directly (1):
- FGFR3 (fibroblast growth factor receptor 3): confidence 5, MedlinePlus

Term: ICD10:Q774
